Factor: FOXB1 (forkhead box B1)
Species: Homo sapiens
Database: ChIP-Atlas target genes
Method: ChIP-seq peaks within 5 kb of the transcription start site, averaged over public experiments; at most 1,000 genes are listed

Genes ranked by mean peak score (168):
CNOT3, DUX4, CYP4F11, SPAAR, MTRNR2L1, TNFRSF6B, FRG2C, FRG2, LGR6, COL23A1, PDP2, LOC102724652, CRYAA, FAM240C, RANBP17, PERM1, OPRL1, GALR1, RNF213, GTPBP6, CHIC2, LINGO1, SH2D4B, PLCB4, H1-7,
HM13, MTRNR2L2, MSH3, DHFR, CDC16, TMX2, MED19, PELI2, NXPH2, TTC5, PSPC1, RBFOX2, SLC38A9, TBC1D5, PIN4, ADRA1A, ST18, MTRNR2L8, PIGF, CRIPT, H4C12, H4C11, IGF1R, KLHL41, FOXP1,
FGF7, ZNF329, TNK2, HLA-DRB1, TPRG1L, POTEH, SRPRB, TNRC18, SEC63, LOC100129484, TMEM275, PLXDC2, C2CD4C, DEK, RNASE10, UBE2E2, KMT2C, HGC6.3, PFN2, NFE2L3, TEX19, CHRNA1, CBX4, UGT1A3, RMDN2,
HYAL1, GSDMD, WIZ, FAM81A, VCX3B, CYP1A1, SMARCD1, SLC2A11, SDF4, NAA38, KLF5, CHD3, B3GALT6, TULP4, INPP5F, NOS1, LHX4, HNRNPL, ALDH8A1, SOX1, RBM5, CLEC12A, REM1, MUC1, MAML3,
DEFB124, COLEC11, GPR160, AMDHD1, RCOR2, ABTB1, TAOK3, TCP1, COL1A2, SULT1B1, SERPINI1, NPDC1, ENTPD2, SOX4, ZNF366, TLR1, KISS1R, CCSER1, BMPR1A, ARID3A, SCGB1C1, LRRC3B, LRRC10B, CACNG4, TECRL,
EIF4EBP2, ZNF566, OR2A12, VEZF1, PRND, C2, NTN5, BLOC1S4, RFC4, CTF1, BCL7C, MSI2, ALDH3A1, MORF4L1, CPXM1, SAP30, ECE1, FCMR, PGK1, XPO5, POLH, GNAS, LRIG2, TPTE, AGRN,
SORCS3, KRT82, MAP3K2, EGR3, LRMDA, CTNNA3, ZNF584, OR4K3, OR4K2, SBK2, BCKDK, SPOP, AP3S1, PRKAA1, NFKB1, KMT2A, STYK1, CAMTA1
